Organism: Homo sapiens
Source: Enrichr library Orphanet Augmented 2021
Set type: genes associated with a disease
Resource: http://www.orphadata.org/

Genes (100):
- CD276 (CD276 molecule)
- PCDH18 (protocadherin 18)
- CPE (carboxypeptidase E)
- VWA1 (von Willebrand factor A domain containing 1)
- TRABD2B (TraB domain containing 2B)
- COL26A1 (collagen type XXVI alpha 1 chain)
- TOX3 (TOX high mobility group box family member 3)
- CACHD1 (cache domain containing 1)
- SEMA6A (semaphorin 6A)
- MACROH2A2 (macroH2A.2 histone)
- ZNF423 (zinc finger protein 423)
- SLIT2 (slit guidance ligand 2)
- UNC13B (unc-13 homolog B)
- FZD7 (frizzled class receptor 7)
- GPC4 (glypican 4)
- MOCS1 (molybdenum cofactor synthesis 1)
- FREM1 (FRAS1 related extracellular matrix 1)
- ID4 (inhibitor of DNA binding 4)
- PDZRN3 (PDZ domain containing ring finger 3)
- VANGL2 (VANGL planar cell polarity protein 2)
- MDK (midkine)
- HS6ST2 (heparan sulfate 6-O-sulfotransferase 2)
- AIF1L (allograft inflammatory factor 1 like)
- SHC2 (SHC adaptor protein 2)
- EFNB3 (ephrin B3)
- CAPN6 (calpain 6)
- SMIM10L2B (small integral membrane protein 10 like 2B)
- SMOC2 (SPARC related modular calcium binding 2)
- FGFR2 (fibroblast growth factor receptor 2)
- GPRC5B (G protein-coupled receptor class C group 5 member B)
- TBC1D16 (TBC1 domain family member 16)
- EMILIN3 (elastin microfibril interfacer 3)
- OLFML3 (olfactomedin like 3)
- PKDCC (protein kinase domain containing, cytoplasmic)
- SEMA5B (semaphorin 5B)
- IL17RD (interleukin 17 receptor D)
- DPYSL3 (dihydropyrimidinase like 3)
- SPSB4 (splA/ryanodine receptor domain and SOCS box containing 4)
- STOX2 (storkhead box 2)
- RBP1 (retinol binding protein 1)
- MMP15 (matrix metallopeptidase 15)
- RAMP2 (receptor activity modifying protein 2)
- CRABP1 (cellular retinoic acid binding protein 1)
- TSPAN12 (tetraspanin 12)
- UNC5B (unc-5 netrin receptor B)
- CGNL1 (cingulin like 1)
- AMOT (angiomotin)
- TRIL (TLR4 interactor with leucine rich repeats)
- SMTNL2 (smoothelin like 2)
- SMO (smoothened, frizzled class receptor)
- PTGFRN (prostaglandin F2 receptor inhibitor)
- PDPN (podoplanin)
- SFRP2 (secreted frizzled related protein 2)
- TMEM47 (transmembrane protein 47)
- ADRA2C (adrenoceptor alpha 2C)
- NES (nestin)
- LGR4 (leucine rich repeat containing G protein-coupled receptor 4)
- ART5 (ADP-ribosyltransferase 5)
- EFS (embryonal Fyn-associated substrate)
- PLPP3 (phospholipid phosphatase 3)
- IGFBP2 (insulin like growth factor binding protein 2)
- PTPRG (protein tyrosine phosphatase receptor type G)
- IGDCC4 (immunoglobulin superfamily DCC subclass member 4)
- FRAS1 (Fraser extracellular matrix complex subunit 1)
- LINGO1 (leucine rich repeat and Ig domain containing 1)
- OBSL1 (obscurin like cytoskeletal adaptor 1)
- MSI1 (musashi RNA binding protein 1)
- NYNRIN (NYN domain and retroviral integrase containing)
- CDO1 (cysteine dioxygenase type 1)
- COL2A1 (collagen type II alpha 1 chain)
- PCDH19 (protocadherin 19)
- LGI2 (leucine rich repeat LGI family member 2)
- GPC6 (glypican 6)
- EPB41L1 (erythrocyte membrane protein band 4.1 like 1)
- PRIMA1 (proline rich membrane anchor 1)
- FBN3 (fibrillin 3)
- COL6A1 (collagen type VI alpha 1 chain)
- PTPRU (protein tyrosine phosphatase receptor type U)
- DAB2IP (DAB2 interacting protein)
- ADGRL2 (adhesion G protein-coupled receptor L2)
- EPHA7 (EPH receptor A7)
- COL14A1 (collagen type XIV alpha 1 chain)
- SMARCA1 (SNF2 related chromatin remodeling ATPase 1)
- IGFBP5 (insulin like growth factor binding protein 5)
- TMEM200C (transmembrane protein 200C)
- TSPAN11 (tetraspanin 11)
- SDC2 (syndecan 2)
- GYG2 (glycogenin 2)
- YAP1 (Yes1 associated transcriptional regulator)
- CNTFR (ciliary neurotrophic factor receptor)
- FRZB (frizzled related protein)
- GPC3 (glypican 3)
- TMEM98 (transmembrane protein 98)
- CADPS2 (calcium dependent secretion activator 2)
- SH3PXD2B (SH3 and PX domains 2B)
- TSPAN6 (tetraspanin 6)
- RASL11B (RAS like family 11 member B)
- NOTCH3 (notch receptor 3)
- NEO1 (neogenin 1)
- RASL12 (RAS like family 12)

Set: Simpson-Golabi-Behmel syndrome ORPHA:373
